GO term: inositol hexakisphosphate binding
Species: Bos taurus
Database: Gene Ontology annotations
Description: Binding to inositol hexakisphosphate.
Identifier: GO:0000822
Synonyms: InsP6 binding; IP6 binding
Parent terms: is a anion binding; is a alcohol binding
Aspect: molecular function
Evidence codes: IBA biological aspect of ancestor; IDA direct assay; IEA electronic annotation

Genes annotated directly (5):
- ARRB2 (arrestin beta 2): enables, IDA PMID:10022830; IEA
- MTOR (mechanistic target of rapamycin kinase): enables, IEA
- XPR1 (xenotropic and polytropic retrovirus receptor 1): enables, IEA
- ARRB1 (arrestin beta 1): enables, IDA PMID:10022830; IEA
- GLE1 (GLE1 RNA export mediator): enables, IBA
